Phenotype: vagal ganglion
Species: Danio rerio
Database: ZFIN single-gene phenotypes, by affected structure or process
Identifier: ZFA:0007067
Synonyms: gX
Parent terms: is a epibranchial ganglion
Child terms with annotated genes: vagal ganglion 1 (3); vagal ganglion 2 (3); vagal ganglion 3 (1)
Aspect: zebrafish anatomy

Genes whose perturbation gives this phenotype (16):
- gli1 (GLI family zinc finger 1): (sensory neuron axon guidance decreased occurrence) gli1<ts269/ts269>; sl1Tg ZDB-PUB-110727-5
- psmb1 (proteasome 20S subunit beta 1): (spatial pattern) psmb1<hi2939Tg/hi2939Tg> ZDB-PUB-221209-7
- pals1a (protein associated with LIN7 1, MAGUK p55 family member a): (fused with vagal ganglion) rw0Tg + MO6-pals1a ZDB-PUB-110131-12
- disc1 (DISC1 scaffold protein): (malformed) WT + MO3-disc1 ZDB-PUB-110921-39
- psmc6 (proteasome 26S subunit, ATPase 6): (spatial pattern) psmc6<hi3593Tg/hi3593Tg> ZDB-PUB-221209-7
- cad (carbamoyl-phosphate synthetase 2, aspartate transcarbamylase, and dihydroorotase): (fasciculation of sensory neuron axon decreased process quality) cad<sl23/sl23>; sl1Tg ZDB-PUB-140113-22; (decreased size) cad<sl23/sl23>; sl1Tg ZDB-PUB-140113-22; (axon malformed) sl1Tg + MO3-cad ZDB-PUB-140113-22; 1 more
- foxd3 (forkhead box D3): (sensory neuron axon guidance process quality) foxd3<zdf10/zdf10>; sl1Tg ZDB-PUB-110727-5; (axon defasciculated) foxd3<zdf10/zdf10>; sl1Tg ZDB-PUB-110727-5; (malformed) foxd3<zdf10/zdf10> ZDB-PUB-110921-39; 1 more
- meis3 (myeloid ecotropic viral integration site 3): (anatomical region mislocalised) AB + MO1-meis3 ZDB-PUB-150912-13
- phox2bb (paired like homeobox 2Bb): (decreased amount) AB/TU + MO1-phox2bb ZDB-PUB-131218-22
- epb41l5 (erythrocyte membrane protein band 4.1 like 5): (fused with vagal ganglion) WT + MO1-epb41l5 ZDB-PUB-110131-12; (fused with vagal ganglion) epb41l5<rw306/rw306>; rw0Tg ZDB-PUB-110131-12
- sox10 (SRY-box transcription factor 10): (malformed) sox10<t3/t3> ZDB-PUB-110921-39
- rras (RAS related): (fused with vagal ganglion) rw0Tg + MO1-rras ZDB-PUB-110131-12
- cdh6 (cadherin 6): (decreased amount) WT + MO3-cdh6 ZDB-PUB-110602-10; (decreased size) WT + MO3-cdh6 ZDB-PUB-110602-10
- foxi1 (forkhead box i1): (decreased size) foxi1<m809/m809>; rw0Tg ZDB-PUB-030527-21; (lacks parts or has fewer parts of type vagal ganglion) foxi1<m809/m809>; rw0Tg ZDB-PUB-030527-21; (decreased size) rw0Tg + MO2-foxi1 ZDB-PUB-030527-21; 3 more
- prdm1a (PR domain containing 1a, with ZNF domain): (malformed) prdm1a<nl3/nl3> ZDB-PUB-110921-39
- mecp2 (methyl CpG binding protein 2): (has fewer parts of type motor neuron) rw0Tg + MO2-mecp2 ZDB-PUB-150508-7

Further genes annotated to more specific terms (3):
sox2 sox32 sox3
